# positive regulation of toll-like receptor 9 signaling pathway (GO:0034165)

Organism: Mus musculus
Source: miEAA, GO Annotations indirect mature

microRNAs (9):
mmu-miR-3473c, mmu-miR-182-3p, mmu-miR-181a-5p, mmu-miR-146b-5p, mmu-miR-149-5p, mmu-miR-335-3p, mmu-miR-758-3p, mmu-miR-146a-5p, mmu-miR-24-3p
